Set: small limb buds
Species: Mus musculus (genes given as human orthologs)
Database: Harmonizome dataset MPO Gene-Phenotype Associations
Description: reduced size of the mesenchymal outgrowth on the lateral trunk of the embryo that develops into the limbs (Mammalian Phenotype Ontology, MP_0004575)
Link: http://www.informatics.jax.org/searches/Phat.cgi?id=MP:0004575
Set type: phenotype
Association: gene-phenotype associations from phenotyping studies of knockout mice
Measurement: association by various assays depending on phenotype

Genes (11):
ALDH1A2, HAND2, MECOM, NOG, PITX1, RDH10, SFN, TBX3, TBX4, TP63, VCL
